GO term: nucleotide transmembrane transport
Species: Candidozyma auris
Database: Gene Ontology annotations
Description: The directed movement of nucleotide across a membrane.
Identifier: GO:1901679
Synonyms: nucleotide membrane transport
Parent terms: is a nucleotide transport; is a transmembrane transport
Child terms with annotated genes: mitochondrial ADP transmembrane transport (1); mitochondrial ATP transmembrane transport (1)
Aspect: biological process
Evidence codes: IEA electronic annotation

Genes annotated directly (1):
- B9J08_000434: acts upstream of or within, IEA
